GO term: meiosis I sister chromatid cohesion
Species: Arabidopsis thaliana
Database: Gene Ontology annotations
Description: The cell cycle process in which sister chromatids of a replicated chromosome are joined along the entire length of the chromosome during meiosis I.
Identifier: GO:0010789
Synonyms: meiotic sister chromatid cohesion involved in meiosis I
Parent terms: is a meiotic sister chromatid cohesion
Aspect: biological process
Evidence codes: IEA electronic annotation; IGI genetic interaction

Genes annotated directly (2):
- AT1G61030 (WAPL (Wings apart-like protein regulation of heterochromatin) protein): acts upstream of or within, IGI with AT1G11060 PMID:25033056 | involved in, IEA
- AT1G11060 (WAPL (Wings apart-like protein regulation of heterochromatin) protein): acts upstream of or within, IGI with AT1G61030 PMID:25033056 | involved in, IEA
